# Myocytes

Organism: Homo sapiens
Source: xCell

Signature 1 from ENCODE (10):
KRTAP1-1, IMPACT, SIM1, EXOC1, SGCA, MUSK, EVC, SMAD5, BAG2, SHQ1

Signature 2 from ENCODE (16):
- BAG2 (BAG cochaperone 2)
- COPB1 (coat protein complex I subunit beta 1)
- DENR (density regulated re-initiation and release factor)
- EVC (EvC ciliary complex subunit 1)
- EXOC1 (exocyst complex component 1)
- IMPACT (impact RWD domain protein)
- KRTAP1-1 (keratin associated protein 1-1)
- MAP3K7 (mitogen-activated protein kinase kinase kinase 7)
- MUSK (muscle associated receptor tyrosine kinase)
- MYF5 (myogenic factor 5)
- PRRC1 (proline rich coiled-coil 1)
- SGCA (sarcoglycan alpha)
- SHQ1 (SHQ1, H/ACA ribonucleoprotein assembly factor)
- SIM1 (SIM bHLH transcription factor 1)
- SMAD5 (SMAD family member 5)
- XPNPEP3 (X-prolyl aminopeptidase 3)

Signature 3 from ENCODE (189):
ACTG1, ACTR10, ACTR8, ADI1, AFG3L2, ALDOA, AMOTL2, ANXA5, ARF4, ARL2BP, BAG2, BAG5, BCKDK, C10orf88, CAD, CAST, CAV1, CAV3, CCDC90B, CCN4, CCNG1, CCT6A, CDH15, CDIPT, CHCHD3,
CHRNG, CLTC, CMPK1, COL14A1, COPB1, COPS8, COX8A, CPSF4, CSNK1G3, DCLRE1B, DCTD, DDOST, DENR, DNAH7, DNAJC16, EDA2R, EIF2S2, EIF4EBP2, EPN1, EPRS1, ERCC4, ERGIC3, ERP29, EVC, EXOC1,
FAM120C, FBXL4, FBXW4, FHIP2B, FRS2, GDI2, GLE1, GNAS, GPR173, GRSF1, GTF2H1, GUF1, HARS2, HIF1A, HIF1AN, HMGXB3, HNRNPA0, HRC, HSPA8, HSPB7, IARS2, IBTK, IDUA, IFT38, IFT52,
IMPACT, INTS5, IPO7, KIF2A, KRTAP1-1, LAMP1, LGALS1, LRPPRC, MAIP1, MAP3K7, MBTPS2, MCTS1, METAP2, METTL8, METTL9, MIF, MKLN1, MKRN2, MMP11, MPHOSPH6, MRPS11, MRPS16, MSH3, MUSK, MYBPH,
MYF5, MYL11, MYL6B, MYO19, MYOD1, MYOF, NDUFA10, NFU1, NONO, NOP10, NPTN, NUCKS1, NUDT9, NUP54, PAFAH1B1, PALB2, PARN, PCDHGC3, PEX26, PKNOX2, PLXNB3, POFUT1, POFUT2, POLR2J, PREPL,
PRRC1, PRX, PSMB4, PTGES3, PTPN11, QRSL1, RAB7A, RAD50, RAPSN, RC3H2, RCN2, RNF11, RPN2, RPS6KC1, RUFY1, RWDD1, SEC61A1, SEPTIN2, SGCA, SHQ1, SIM1, SLC25A3, SLC38A10, SLC38A7, SMAD2,
SMAD5, SND1, SNX17, SPAG16, SPATA7, SPG7, SPIN1, SPPL2B, SS18, SSR4, STAU1, TBC1D17, TCTN3, TIAL1, TM2D1, TMEM147, TNPO1, TOR1A, TUBG2, TXN2, UBA2, UBAP2L, UBE2D4, UBE3A, UCHL5,
USP14, UTP20, VPS4A, XPNPEP3, XPOT, YAP1, YTHDF3, ZDHHC4, ZMPSTE24, ZNF214, ZNF221, ZNF37A, ZNF446, ZNF668

Signature 1 from FANTOM (17):
- ALPL (alkaline phosphatase, biomineralization associated)
- CASQ2 (calsequestrin 2)
- CDH15 (cadherin 15)
- DES (desmin)
- HAS1 (hyaluronan synthase 1)
- MYBPH (myosin binding protein H)
- MYF5 (myogenic factor 5)
- MYH7 (myosin heavy chain 7)
- MYL1 (myosin light chain 1)
- MYL11 (myosin light chain 11)
- MYL4 (myosin light chain 4)
- MYOG (myogenin)
- RAPSN (receptor associated protein of the synapse)
- SGCA (sarcoglycan alpha)
- TNNI1 (troponin I1, slow skeletal type)
- TNNT2 (troponin T2, cardiac type)
- TTN (titin)

Signature 2 from FANTOM (32):
ACTA1 ACTN2 ALPL ATP1B4 CDH15 CKM GSG1 HAS1 HEYL HRC ITGB1BP2 MSTN MUSK MYBPH MYF5 MYH1 MYH2 MYH7 MYH8 MYL1 MYL11 MYL4 MYOD1 MYOG RAPSN
ROS1 SGCA SGCG SLN TNNC2 TNNI1 TNNT2

Signature 3 from FANTOM (10):
CDH15 HAS1 MYF5 MYH7 MYL1 MYL4 MYOG RAPSN TNNI1 TNNT2
